Organism: Rattus norvegicus
Source: Alliance of Genome Resources disease annotations
Evidence codes: IEA electronic annotation

Associated genes (5):
- Ptgs2 (prostaglandin-endoperoxide synthase 2): implicated via orthology, IEA based on PTGS2 (Hsa)
- Slc7a5 (solute carrier family 7 member 5): marker via orthology, IEA based on SLC7A5 (Hsa)
- Bmp4 (bone morphogenetic protein 4): marker via orthology, IEA based on BMP4 (Hsa)
- Il4r (interleukin 4 receptor): implicated via orthology, IEA based on IL4R (Hsa)
- Tnf (tumor necrosis factor): implicated via orthology, IEA based on TNF (Hsa)

Further genes annotated to more specific terms (24):
- Tjp1 (tight junction protein 1)
- Psmb9 (proteasome 20S subunit beta 9)
- Ang (angiogenin)
- Cldn4 (claudin 4)
- Cyp2c55 (cytochrome P450, family 2, subfamily c, polypeptide 55)
- Tgfb1 (transforming growth factor, beta 1)
- Ccl26 (C-C motif chemokine ligand 26)
- Ang2 (angiogenin, ribonuclease A family, member 2)
- Il13 (interleukin 13)
- Cd40lg (CD40 ligand)
- Cyp2c66 (cytochrome P450, family 2, subfamily c, polypeptide 66)
- Mir223 (microRNA 223)
- Pecam1 (platelet and endothelial cell adhesion molecule 1)
- F11r (F11 receptor)
- Mir29a (microRNA 29a)
- Cyp2c6 (cytochrome P450, family 2, subfamily C, polypeptide 6)
- Il5 (interleukin 5)
- Cyp2c24 (cytochrome P450, family 2, subfamily c, polypeptide 24)
- Egfr (epidermal growth factor receptor)
- Vdr (vitamin D receptor)
- Ptges (prostaglandin E synthase)
- Cldn3 (claudin 3)
- Ccl5 (C-C motif chemokine ligand 5)
- Ankrd27 (ankyrin repeat domain 27)

Disease: esophagitis
INFLAMMATION, acute or chronic, of the ESOPHAGUS caused by BACTERIA, chemicals, or TRAUMA.
Identifier: DOID:11963
Synonyms: acute esophagitis
Parent terms: is a esophageal disease
Child terms with annotated genes: eosinophilic esophagitis (11); peptic esophagitis (15)
